GFI1 (growth factor independent 1 transcriptional repressor) (part 3 of 3)
Homo sapiens, TFLink, small- and large-scale evidence

Targets, continued:
SLC24A5, UCK2, SNF8, FXN, TMBIM6, RNF126, SMC4, GTF2IRD1, CD274, RGCC, LHX4, CHCHD2, NHP2, GNMT, POPDC1, FEZ2, ASB3, HSPA8, RIOK3, VPS41, RAB3C, ARHGAP33, ZNF354B, ZFYVE19, ABHD14B,
MOB2, ARID4B, PELI2, GPR137, PTCH1, C8B, CHST10, MSL3, ITPRID2, ATF7IP, MC3R, TXNDC12, VSIG10L, CCDC57, UPP2, PKIG, BAG6, CHMP5, RAB27B, CYP27B1, ITGA3, WNT5B, POU2AF1, ELOVL6, CPEB4,
TNNT1, ENO1, SLC17A3, COPS4, RO60, TFE3, RABEP2, FLT4, DBNDD1, DMRTA2, COL12A1, TSPAN7, TOR1B, RRP7A, SIX1, FOXA1, FAP, SMOC1, UTP18, TMEM64, SH3BP2, TNFSF13B, TEX36, MT-ND6, COX15,
CYLD, P2RX4, DLEC1, CYB5R2, FAIM, LIX1, PPFIA1, HES6, SRSF5, LRAT, REPS2, RPL5, SCNN1D, MTRR, JUN, MTERF1, ZNF175, COG3, NCAPD2, SUPT7L, SUOX, KRT7, HDDC3, CSKMT, CFAP251,
AUTS2, RPL22, CD200R1, S100P, KCTD7, C8orf58, U2AF2, LRRC4C, ANKAR, CNP, PIPOX, TAOK1, ATP6V1G2, PIAS1, FAAP20, PAQR3, ZFX, ZNF605, LNX2, PNP, ECSIT, TTC21A, WSB2, NUP37, TRIB3,
GRPEL1, H2BC21, SF3B4, SUMF2, SH2B1, RNF7, PIGC, DUSP23, MVB12B, CHD6, CCDC22, SYPL2, CIP2A, TRIM67, ING3, NOLC1, NBPF1, KLHL3, RAB44, ZC3H11A, CEBPZOS, ZFP14, AXIN2, DENND4C, BTBD10,
ADAT3, COX8A, ZNF805, IGF1R, TYSND1, PROS1, NSMCE4A, NMRAL1, CRIP1, DNAJC27, POM121C, MIEN1, MASP2, MPZL1, PTH2R, KYAT3, CLK2, RALGAPA2, GNA11, KLHDC10, FAM47A, NEURL1, SH3BP1, QPCT, GRAMD1A,
ADAMTS10, FAM110A, PPAN, TSTD3P, ERCC6, PALB2, COA4, CYRIB, OARD1, BBS12, TLR1, MFSD2B, FXR1, TBC1D7, STKLD1, SRCIN1, SYNCRIP, LRCH1, SNORC, EXOC2, DYNC1LI2, TMEM215, CLSTN3, UBE3A, MOB3C,
GPAT4, FAM24B, SPDYE4, SLC44A1, CCDC30, HAX1, RFC4, ZNF514, THBS4, CENPL, CIPC, SLC39A1, NUBPL, ABCF3, NIBAN1, DHRS4, DNAI4, NRXN1, CLCN7, MADCAM1, BCAP29, GLT8D1, NAA60, CXCR4, NTRK1,
SLC67A1, NOX5, PFAS, C1orf21, OR2AE1, WLS, TREX1, ANKRD49, CDK5RAP1, MYO5A, CDK16, CDK17, CAAP1, GRID2, ZNF860, FABP4, DGAT2, ATXN7, ADGRG3, SKIC8, GTF3C3, TSKU, FAM181B, COMTD1, PARS2,
INTS7, TSN, STYXL2, ENTHD1, DNM2, SLC16A10, C11orf98, POLQ, TBL1XR1, WAPL, ABCF1, MAP3K3, RBM17, IQSEC3, TOR4A, CRNKL1, PRXL2B, SRSF10, SLC26A9, GCNA, FECH, INPP4B, MRPL24, ATG5, EEF1D,
TBXAS1, ELP2, CHFR, METAP1D, NR3C1, SPRING, COA1, HMGXB4, CYC1, ORMDL2, XYLT2, NOL3, SETBP1, PCNX4, EFCAB11, TMEM238, CCDC125, EPC2, PRAME, SNRPF, CAB39L, SUMO2, EMC4, APOC2, CHST11,
PLTP, C2CD2, AP1M1, PCNA, MRPL16, TMEM41B, RNF10, SPTBN4, CCDC17, WTIP, NR1I2, SCYL2, ELAVL4, MLKL, C9orf43, FBXO10, METTL14, TNFAIP6, CWC15, NUP214, HEBP2, WDR59, CDC26, KANK4, PIK3R5,
HRAS, KIF26B, MTHFS, RHOD, PHF8, TRA2B, RNF6, PDIA6, POLN, IGFBP4, MTBP, SLC16A13, KASH5, CFAP70, RNASE8, PROM1, CIB1, RTN4, MEF2B, AIFM1, MICOS10, SAE1, NFKBIL1, FAM3D, ITGAM,
ARHGAP11A, COXFA4L3, CLEC4A, DGKG, PKHD1L1, SLC9A8, CC2D1B, PODN, OCC1, BMAL1, POU2F1, DCAF8, RBBP8, EPHB4, RANGRF, ISCA1, SULT1B1, POMZP3, GPAM, NTAQ1, PYROXD2, SPACA5, FBRSL1, FCHO2, POLR1A,
GZMA, CTTNBP2NL, FBXL15, C18orf32, DDX56, USH1G, P3H3, SMCHD1, NUDT21, SERP2, CLEC3B, RNASEH2B, FMN1, SELENOS, TMEM165, FST, GJB3, SH3BGRL3, TATDN1, PITHD1, SSH2, DPAGT1, SLC50A1, CHD1, TRIM52,
ATP5MC2, MALT1, SLC41A3, CD2AP, TUBGCP5, PATL1, NNT, TSR3, SIRT5, ZNF445, DRC8, EPHA1, GMNN, OSMR, ECE1, POMP, BASP1, TRPV2, ALG2, TIMD4, CABS1, POLI, PROSER1, MYO5C, CYP24A1,
MGST2, PITPNB, KIF20A, DNAJC16, IQCH, GPC2, TRMT10B, TAF8, ODAD4, DST, PPP1R42, HSPA1A, UBAP1L, VPS26B, RAB27A, MAG, PRICKLE4, SLC25A23, NT5M, BORCS7-ASMT, OXR1, HDHD3, PPP6R1, DCUN1D2, COL8A1,
OXSR1, ANKHD1, CNPY4, AP1B1, CEP170, MED12, CDH17, RBM20, SLC27A2, ZNF544, RANBP10, ERVK3-1, GPATCH4, TNFSF13, RCOR2, ACVR1C, MAP7D3, SP140L, KCNJ2, LAMA1, PLAAT3, ACO2, SF3B3, EIF4A2, SMAD7,
NUF2, RABGAP1L, DNAI1, B4GALNT1, DCLK2, TRADD, TMCC1, TMPO, RAD52, WASF1, SLC35G1, BOD1L1, PLCL2, ZNF74, SHC4, ARV1, BEAN1, BDNF, CD84, COXFA4, PDCL, DNTT, ARHGEF28, CEPT1, CTTNBP2,
EPHA5, TOP2A, ETV5, TRDV3, KIAA0319L, RPS4X, TBC1D23, SYNGR4, TRIAP1, NEB, RAPGEF4, KDM6B, PDCD6, MECP2, LRRC40, RPS27, TBC1D5, FKBP14, UBTD2, ADGRG5, TTYH2, TIMM23B, ANO9, NLRP1, ARB2A,
CSNK2A1, ADCK2, PTER, FH, RAB37, SF3A3, LCA5L, APOL2, ROBO1, EP400, POT1, ZNRF1, BAIAP2L1, MTHFD1, SLC43A3, CCNB2, MFSD2A, PLAGL1, SRP54, MYCBPAP, TMEM243, WASF3, PIR, PLRG1, APH1A,
C22orf31, CHRNA7, DVL2, PWWP2A, GPR132, RRAS2, NT5C, STIL, DRAXIN, HOXA5, SFSWAP, SRSF11, MIMS1, FPGS, TLK1, KANSL1, UBXN2B, PANK3, WDR73, CHORDC1, COQ5, ANKRD9, RNMT, FMNL2, DCAF13,
G3BP1, ZNF280B, SPG21, SMPD3, UST, PRRT3, ARHGAP32, BPHL, OTUD7B, KATNBL1, COL9A2, COX17, TDRD12, STXBP5, WWTR1, LAMTOR5, LOXL2, IPO4, NUP153, DPP4, DARS2, GALE, RBM4B, RBKS, CSNK1G1,
DDX19B, C9orf72, COPRS, RXFP3, CDK5RAP2, PITX3, NEMP1, ETS2, PORCN, ASB2, VPS18, FSD1L, DHPS, PRMT5, ZSWIM4, HECTD4, LGMN, TMC4, RAB33B, MASTL, SERTAD3, PLEC, QSOX2, RPS15, ZDHHC24,
TPD52, COX4I1, MIX23, SEL1L3, APEX1, SNUPN, GNG2, ATAD3A, ZCCHC12, CIROP, USP46, SPATA17, SH2D5, KHDC4, SEC62, STAM2, KCNIP4, TBC1D30, PRRT4, CCDC191, ARMC10, COG7, SNPH, CPOX, SCN9A,
TMIGD3, ZNF627, ZNF133, CYSLTR1, TMEM38B, QTMAN, LIMS1, CUZD1, HSPA4L, LMLN, BRD3OS, ZNF417, TTC34, NEDD4L, MAK, ABHD8, ARSG, KCNJ15, SLC25A35, POM121L2, ZNF683, PCNT, FYB1, FKRP, IKZF4,
NPL, C8orf33, INPP5E, RRM2, MILR1, NRCAM, CDC14A, MS4A7, TSPAN15, MTA1, ZCCHC9, HAUS8, ATP5MJ, ZMAT1, SELENOM, SH2D2A, PLSCR1, NKAIN4, ORC6, PIGZ, MYO6, SLC66A1, TMEM82, EPB41L3, C1QTNF3,
DDRGK1, ONECUT3, CIROZ, CMTR1, IPPK, EXOC1, ZNF185, DEAF1, SPRYD7, TPRG1L, ZNF749, ACO1, ALDH1A2, SDC3, OAZ1, DPEP2, ANKRD37, GINS2, SUGCT, SLC22A4, NUP35, DENND2C, STXBP6, HSCB, INTS9,
KLF15, RBM28, ANKRD20A3P, UBXN2A, SSBP1, MUC17, IARS2, PTBP2, ZNF791, COQ10B, TRPM1, TMC8, IFTAP, ZNF555, VWA8, DCAF4, RNF185, ADAM29, C3orf52, GDI2, SAXO2, ZNF274, EDNRB, RPUSD2, SLMAP,
ELK1, POGLUT3, DDX59, RHBDD3, C6orf132, ADAM17, ATP6V0E1, DYRK1A, PRKAR1A, SLC26A7, LGALS12, PMS2, IKBKE, LCORL, ZKSCAN3, MAP2K2, HBS1L, DTL, GPR15LG, PIK3R3, THY1, KCNN3, BZW1, AARS1, LARS1,
NEUROD2, CYB5B, LSG1, ALOX12B, KMO, THBS1, RMDN2, RBP3, MACROH2A1, TTC9, RHOBTB2, ADSS1, SPECC1L, DNAJC3, DNLZ, CREM, SORL1, SAMD13, GUCY1B1, CHID1, TCIRG1, ZFYVE1, B4GALNT3, FBP2, DNAAF19,
NDRG4, ZFAND3, RRP12, CAND1, DRC9, PITPNM2, PLCB2, SORT1, REXO1, LIN7C, EXOSC3, SENP6, EML3, CHMP1A, CCDC13, C1D, SERPINE1, DICER1, SERPINH1, TRIM46, LIMS2, MBD5, PRRC2B, BIN2, RNF19B,
FAM229B, MOAP1, P2RY14, PLD1, HIVEP3, TRAK2, ATAT1, GCAT, NIPSNAP1, ARHGAP24, NKX6-2, RPL39, CCDC69, GIT1, PPP2R5C, ACTL7B, NFE2L2, MOB4, NUDCD2, CHMP2B, XPC, CTSA, COMMD7, PSMD7, CACHD1,
TLL2, MUC20, RABGAP1, KCNC4, RPL13A, PRMT3, KITLG, AKAP5, TCTN1, RXYLT1, ZNF529, ATP2C1, AMACR, DDX1, ATRNL1, SLC6A12, PMPCB, TRMT2B, RMND1, DIMT1, NIPAL1, ZCCHC7, SNX5, PPP1R8, MED30,
RPL11, ARPC1B, PLAUR, PIGT, NRP2, SHMT1, ASIC1, UBE4A, BORCS8, SP3, RSF1, ARL1, SLC25A47, SLC28A1, GORASP1, PIK3CA, MGP, PINLYP, KCNB2, ZNF800, IRX3, DCPH1, TSGA10, IGLV2-33, SLC31A1,
MTAP, CELF3, MBTD1, GHRHR, SEPTIN7, OR5J2, DIPK2B, SUFU, ADAP2, MAP3K15, AMER1, TRMT1L, IBSP, POLD3, STEAP1, SKA1, TTLL3, UBAC1, NR2F6, CDK5R1, TMBIM1, UBL7, CDKL1, GSPT2, GDI1,
ZDHHC17, SCAMP4, INHBE, HSPA2, PGGT1B, RPL10L, CYB5D2, TOP1MT, INSL5, ACSBG1, PTPN21, LATS1, ATP8B3, CHCHD3, TTN, HK1, MPV17L2, AGTPBP1, AMMECR1L, ATP12A, ANKS1B, COQ9, ANAPC5, TEX38, SOCS1,
INTS10, CASP7, BSG, SNX9, EIPR1, SLC66A3, RCAN2, ERGIC2, PDGFC, RGS17, MRPL17, BLZF1, NIBAN3, POLR1G, NAA20, NAALADL1, ZNF557, NR1H2, CTBP2, IGF2BP3, TLDC2, PRDM8, HAUS1, DPYS, LY6G5B,
LY6G5C, ATRN, PTDSS2, SAXO1, PRRC2A, PTH1R, ZNF442, CDC123, PTRHD1, SBF2, TRMU, PISD, C2orf76, MSANTD2, CTNNB1, HNRNPM, BCL9, NVL, TAS1R1, CPNE2, LAMP1, ATF7IP2, TSACC, WNT2B, IFNAR2,
MYOZ1, OSBPL10, ZFYVE16, RPL14, PGM2, SRP19, YBEY, C1RL, ALG14, KAT6A, ASB5, OSTC, SNAPC2, ZNF768, KLF13, EIF4ENIF1, HROB, CAPS2, TSPAN14, PGGHG, HMCES, FAIM2, ZKSCAN4, GANAB, TGFBI,
ZCCHC2, NFS1, WWC2, DEFA5, NDUFV2, NT5C3A, RCL1, MID1, ARFGEF1, ZAR1L, ATP6AP1L, SOD2, KMT5A, TMCO4, DYDC2, VCL, FPGT, PRAC1, BRPF1, ABHD6, RCBTB1, DFFB, PAK1, WASHC2C, ZDHHC5,
TACR1, APPL2, CNOT1, IL17REL, USP53, AQP5, WASHC2A, PHB1, ZBTB17, TRIM24, CYB561, SPPL2B, SSTR2, AKAP1, RAPGEF5, GORAB, TRAJ14, CFAP97, NCOA7, CDC14B, DMKN, PXDC1, ZNF83, L3MBTL3, STK10,
SOCS7, AKT2, DNAAF5, PAX8, PEG3, PCDH1, NTNG1, BCDIN3D, PSIP1, PCED1B, BAIAP2, WWP1, ABL2, DGUOK, FOXP2, CPLANE2, CRLS1, MTFR1, MTRF1, HELZ2, MPL, PAQR9, TPRA1, CPVL, BLM,
SLC22A2, TPBG, HAUS6, MRPL13, DYSF, SLCO3A1, GSTM3, RNF20, DUSP19, CLNS1A, SGSM2, CETN2, EXTL3, DDX6, UBXN6, C15orf61, ERCC2, GTF2F2, PJA2, CIC, TYMS, BLOC1S2, SEZ6, ZNF414, FCHSD2,
FLVCR2, HDAC6, TCERG1, ZNHIT2, AGPAT5, PNPLA3, PKN3, AP2M1, UMAD1, KDM4D, SC5D, TOMM20L, KCP, STUM, NAXD, MZT2B, EMC1, B3GNT4, CCDC97, IRF3, CIAO2A, TTC27, ADH5, CYTL1, ARHGAP28,
EIF2S2, MCM7, AP5M1, S100B, ELAVL1, ABI1, HNRNPF, ILRUN, PDGFA, KRTAP10-1, GNAZ, DAZAP1, AMFR, FGGY, XRN2, PAWR, AFG1L, PRDX2, CES3, CDC42BPA, SPARC, BCO2, GLI4, GAD1, ANKRD46,
XRN1, MTRFR, PSPH, PUM1, CBFB, MEN1, TXNRD1, UCP2, PDE4B, ASIC4, LHB, PANK1, NECAB3, FBXL17, ZFAT, C16orf46, SLC22A5, NUCB2, TFB2M, MCM8, AZGP1, RPS6KA5, USE1, PTGES2, PTGES3,
P4HB, HNRNPH2, TPCN1, ADAM23, RFXANK, PLPPR3, BAG3, DNA2, SLC22A16, THUMPD2, SHARPIN, SIDT2, USP43, NDUFAF4, PPARGC1B, EDARADD, SATB2, DPYSL2, PRICKLE1, PHRF1, NKD2, CACYBP, IKBIP, SLC35F6, LMBR1L,
DELE1, CUX1, PSD, NUDT6, BICD2, FKSG49, SHE, DENND2B, IFNGR2, SMIM30, HPS5, SEMA5B, OSBP2, GLI3, CAMK2G, RAB34, COMMD3-BMI1, LAPTM4A, KRABD4, CD72, UNKL, RBM12, BBOX1, DPY19L4, CERKL,
NFKB2, NCKAP1, PICK1, FEM1C, AASDHPPT, CHTF8, CDCA3, HSPG2, STK31, BEGAIN, ADAM8, FCSK, LYRM2, BRIP1, FMNL1, PRC1, KLHL42, HNRNPL, NR2C2AP, CYB5A, ACTR2, FGF7, SLC35F1, TIMM8B, EBPL,
MCM3AP, TEPSIN, F13A1, CDKL3, KNSTRN, PALLD, FCMR, TRDMT1, C1QTNF7, ZNF33A, MGAT4D, DAB2, CENPQ, ARID5B, CORO7, ERN1, NEURL3, ZBTB14, RFX8, CD101, CLDN11, TESMIN, ZBTB44, JUND, PRR5,
C6orf62, SCYL1, CCNH, ZNF852, PRIMPOL, TNFRSF25, ADAM9, ATXN10, SNX21, RAB8A, PAIP2, CMTM3, SP7, BBX, TCTN3, OCEL1, STAM, CCNA2, ST3GAL3, ASXL2, CCDC198, DENND11, ZNF783, PPP2CB, ERC1,
RPL4, AVPR1A, MRPL40, FRG1, LIPT2, CWF19L1, NRN1, TIGD2, F5, FAM163B, SLC1A3, PEX12, TAF4B, ZNF461, DDX51, HMGXB3, BECN1, LEMD2, DCLK3, TMEM266, ARHGAP42, CALCB, ZFP36, MRPL30, EXOC1L,
C1orf35, RIN3, SDE2, MAGI1, ABCF2, RPS17, FNDC3B, SEC13, IRF6, ADAD2, GLI1, CLTA, SERINC3, ETHE1, CRHR1, SFTPB, AOC3, GPR108, TMEM232, QRICH1, ADAM10, CPSF3, PSMB7, SAAL1, SMAD5,
ZFYVE9, REG1B, ZNF473, DGKQ, PKM, BAZ2B, TP53, JMJD6, E4F1, PQBP1, FGD2, HTR7, PHGDH, SLC16A7, SKP1, ALG5, GDPD5, HPSE, PLEKHA8, DTX4, EML1, GK, TM7SF2, E2F7, NCOA1,
TIFA, HAPLN2, KL, SLAMF1, GNG5, PAQR7, PPP6R3, RAP1GDS1, FGF13, SDC4, EIF2S3, PLEKHB1, IGBP1, ARHGEF9, ZSWIM5, CRABP2, UCN3, TUT1, MCM6, NAPA, FADS3, TMEM71, KIF13B, CEP43, CELA2B,
FNIP1, ZNF10, ANAPC15, EIF2B5, LGALS8, PRKG2, HYI, MCL1, CAPN10, AHCTF1, ZNF689, ALS2, UVRAG, PDE8B, PCDH9, DOCK8, DPYD, SURF6, TTC9C, SON, DMAC2, RNF157, REEP1, PTPN11, FAT4,
HAPLN1, FPR2, AFTPH, NEU3, TMCO1, DENND2D, FAM120B, PLVAP, ARHGEF7, NAGLU, HDAC2, PUM3, NXT2, TRIP6, PLBD1, TUBGCP2, XRCC1, RPIA, NMRK1, LRRC34, FANCA, EMC2, ATP9B, GDAP1L1, ZNF630,
OPRM1, CASZ1, ACTA2, SLC29A1, ZNF511-PRAP1, ID2, IRAG1, ZNF641, CIAO2B, SMAD3, RIPOR1, APTX, TMEM126A, HSPA1L, TDP2, TAOK3, PGM5, SIGLEC1, TIMP2, PPME1, CNPY2, JUP, EMC8, STK3, GIMAP8,
CHEK2, HSD11B2, PEX14, WDR3, TTYH1, BPI, SPN, SEC16A, LMNB2, HERPUD1, ZNF329, TRMT1, GTF3C2, BIRC2, ACYP2, NAA30, RUSC2, DNMT3A, ANKRD54, YIPF7, SLAMF8, DRC5, AP4B1, TMEM273, SPC24,
RFC3, MGME1, RUNX3, CLIC1, USF1, CDK2, FOXJ2, MLLT6, IFI27L1, MCCC2, ITPRIP, TRIP4, CPA3, HMGA2, PHF3, IRAK2, FERMT3, LILRB2, LIPA, RBM39, DDX47, PIGO, MFF, NFAT5, SPTLC1,
PHF5A, IPO9, LMNA, HNRNPDL, ZNF793, RIPK1, MYO19, PGPEP1, CXCR3, TROAP, MRPL53, PBK, PLCH1, XRRA1, KIAA1328, AK5, MYO9A, PRR11, PHF1, LAIR2, CALU, CDKN3, ARHGEF4, CISD2, BIVM,
RAB10, PIGN, AKR1B1, GLE1, ANKRD36C, GLS2, TIRAP, PNMT, NFX1, ATP7B, ADAMTS6, RBBP4, THOC6, HUWE1, TUT7, CALM1, PTGER4, RND1, MSL2, ZNF143, BMP6, RABL6, HYCC2, ARL5A, DDX39B,
PDIA4, CTTN, TEX14, BLACE, PTPRD, TRAV14DV4, FAM135A, SLC25A30, RRAGA, ARL16, MRRF, GPR101, RAB4B, APOO, TNNC2, SCAPER, TRBV7-4, IL1B, PHOSPHO2, CLTB, MED4, DLL1, VGF, RNF138, SLC16A14,
TRIP10, PKNOX1, TTC39C, ZNF280D, SVIL, THAP9, PHYHIP, VPS36, MARVELD1, SZT2, ZNF787, TSTD1, CDKAL1, DNAJB1, ST7, GABRB1, CD86, AP3M1, ITGAE, NPM1, CIRBP, TNIP3, AURKB, ZFP30, TMEM18,
ACOT9, ARFGAP3, DARS1, BOP1, XAF1, TNFSF15, TULP2, RAB32, CNGA4, MPRIP, CCDC15, DCP1B, CDCA7, TSC22D2, ATOSA, WIF1, AARS2, TNK2, ARNT, DHFR2, MS4A4A, ACAP3, LYPLA1, DRC10, CNIH2,
ZNF195, PRUNE1, MCOLN2, EIF6, ATF3, ITGA4, CHEK1, SMUG1, GSAP, CALM3, ANXA9, EFCAB10, ATP5F1B, BTN3A2, CRYZ, JMJD4, CCNF, C5orf22, ESCO2, AGFG1, RAB3GAP2, FARP2, VTI1A, MTA3, PAX6,
SYNJ2BP-COX16, SLC38A1, GNGT2, TTF1, SCD, RPL10, BLNK, VAPA, KCNJ5, TECR, THEMIS2, THBS3, IGF2BP2, ARHGAP31, TNRC6A, SOX12, PTPN2, TBCCD1, TXNDC11, PTTG1IP, ARMC8, FYB2, SEMA6C, RSAD2, DCAF1,
ALKBH4, WDR48, CDHR3, LRIG2, CYTH1, GPC5, FAM149A, CHCHD1, CPXM1, RNF207, RASSF6, TLN1, PLLP, VPS53, ARF5, PRPSAP1, INTS1, APBB2, LRRK1, AACS, NPEPPS, MTSS1, MGAT1, HDAC4, PSMD4,
DGKZ, GLUD1, COPA, ST8SIA1, DUSP12, BLCAP, TIPARP, TMEM97, SLC8A1, AEN, KLC4, MAP3K4, MTMR7, ATAD2B, RNF166, WDR91, SLC9A2, LACTB2, HLA-F, DISP3, C3orf49, MSRA, FSAF1, ZNRF3, RAB1A,
ZNF668, NRSN2, CCAR1, TGFB1, KIF5B, SENP2, CUL5, ST20, P4HA3, ANAPC13, LRRC4, PRR5-ARHGAP8, PDPK1, C22orf46P, NDUFA12, FSTL5, WASHC5, NMT1, FKBP4, SLC25A26, RNF212, ZNF181, SMIM12, UBE2N, HDAC8,
MARK2, MTOR, SDHD, ETV6, RPL37A, DGKB, ARL11, ANGPT1, PYM1, MBD3L1, SDSL, DCTN1, CCDC7, ANO3, ABLIM1, ELANE, HEXA, PALS1, FOXK2, CDCP1, SPPL3, HIPK2, SHISA2, HCFC1R1, AKT1,
WNT10A, PIGX, ECD, UMODL1, AOPEP, RAD54B, DUSP6, CCDC74A, PTPRF, PRLR, NLE1, ZCRB1, RGS12, TRAF1, STARD3, CRYZL1, RPL6, ME3, EIF4G1, MAML1, ATL1, TRAV36DV7, NEK1, TBL2, EIF3D,
PLOD1, SLFN5, RBM33, SELENOF, CCDC25, LRRTM1, ZPBP, PSMA1, GTF3C4, COL19A1, BBS2, ANKRD17, SUPT3H, HCLS1, TRO, TBP, TMEM218, FRMD4A, MYEOV, KDM8, CERS6, ANXA2R, SLC25A24, ERFE, RCN2,
PWP1, BBLN, CAMK2D, NCKAP5L, G3BP2, PLA2G12A, ZMYM4, CPA6, COG4, IMPA2, PTPRM, NEK6, ACSF3, NCAM1, PRSS48, FHIP2A, ANO10, BEND4, SIPA1L1, MAP2K5, RINL, SLC25A15, SNX14, ITGB2, FBXL8,
DAPK1, VWA1, C2orf69, USP6NL, CNNM4, STX8, VMP1, LEFTY2, DNM1, YME1L1, OLFML2A, NEMP2, VDR, LARGE1, HELQ, SYNJ1, FAM216B, MYC, HTT, CABLES2, CCNG1, ATAD3B, C12orf42, TARS2, ZNF775,
CNTNAP2, NAA35, LOX, GNAT1, PRPSAP2, PPM1B, MYOM1, AGAP2, UBA5, MED8, PTPN9, CHN1, RWDD2B, FKSG54, GPS2, TENT4B, EDNRA, LTBR, THAP8, DLEU1, OBSL1, HPDL, TMEM167B, RPL7, ZNF226,
GNAI2, ACAT2, TDRD3, RASSF4, MFNG, RIBC1, TMEM237, MRPS18C, PLAAT4, ADARB2, TMT1A, PABPC4, NUP62, NCOA4, DDIT3, PLCD4, LRBA, LRP2BP, SEC22A, SS18L2, CFAP410, PWWP3A, EXOSC7, STYK1, KANK3,
SDF2, TNN, HABP2, DSN1, CFAP43, GLUL, ENTR1, SLC2A4RG, NUDCD3, ZNF839, NFXL1, TK1, SLC35G2, GALNT7, TAF4, DNAL4, NDUFAF7, LY86, KMT2A, ZNF99, USP30, AQP11, RPL21, FBXO36, KIF18A,
LLGL2, LOXHD1, ART5, SSH1, PPM1H, ZSCAN26, MTMR2, HSF4, EGLN3, DPM2, KIF2A, HEPH, NDUFB1, FGF5, RNPEP, PLPP1, MAPK14, EVC, TNNI3K, CLEC11A, PPIE, AMIGO1, CIMAP1B, ZNF16, SLC2A9,
CCDC183, TRIM14, GATM, EIF2S1, COX16, HOXD8, PA2G4, SPAG8, COX6C, SNX25, SYNDIG1L, TOMM7, HDAC11, STK36, COL23A1, FGD6, HNRNPD, SMAD2, TRMO, JOSD2, ATP2B4, ZMYND11, CFAP97D1, PGCKA1, DNAJC25-GNG10,
RPA2, GDF1, RIOX2, ATXN2L, KIAA2012, ZFC3H1, FERMT1, ZDHHC21, UBXN1, POU6F1, CPA1, CTNND2, BMPR1A, CERCAM, STXBP2, BEST3, TACC2, MAX, RBM45, SNW1, ACSL6, RPS3A, RPS7, SRRT, EPS8,
COX7A2, PPP4R3A, AOX1, TMEM247, ZNHIT3, FOXP1, LNPK, CDK13, MATK, RAD23B, NRP1, MBNL2, GRIP1, CCDC59, COMMD4, STRN, ADK, OSBPL1A, EIF4A3, SRSF8, SEM1, TPD52L2, HPGD, CEP83, HEXIM2,
GFRA2, ATG2B, COMMD10, ATP13A5, POLA1, RBL1, COPZ1, GPR141, GK2, EMID1, YTHDC1, PPP4C, NELL1, KIAA0586, FANCD2, DPF1, ADRA2A, PPTC7, HIRA, PLBD2, PPIL4, UBA6, PEX10, HCFC2, HGFAC,
AHCYL2, TC2N, COL27A1, CLDN2, WDFY3, ALKBH7, APOA2, EPHX4, DYRK2, MOXD1, CBLL1, FKBP1A, RBM6, ZBED8, TUBA1C, CYREN, CIMAP1A, LMO1, CACNB4, SGO1, DCN, PAX5, GFPT1, FA2H, RNF215,
RUFY3, WNK2, SCRIB, GPCPD1, MORN2, SLC2A13, RPS9, NOS1AP, ENPP3, ITPR2, PRX, SAT2, ADCK5, YJU2B, SCOC, DIPK1B, AFDN, GOLGB1, CFAP77, TPH2, RPL24, MPV17, PRKAG2, FNDC4, KAT6B,
IL5, MPC1, IARS1, COX10, NATD1, ADGRE5, GHRL, STX18, MYPOP, ING5, BMAL2, COX20, ROCK2, SEMA4B, WDTC1, ABLIM2, PET100, LHFPL1, IK, MRPS11, MDH1B, SULT6B1, S100A13, STON2, POR,
PPP1R12A, CD80, ZNF438, RUSF1, REEP2, SKAP2, IL3RA, RTN2, GATB, TRAK1, LMAN2L, SLC7A7, ZBTB37, TRAPPC2B, RPA3, CADPS2, TNFRSF10A, ATP5PB, KMT2E, EGFLAM, FBXL19, EFEMP2, TIPIN, SLC16A12, KLF7,
SUPT5H, AVPR1B, TRBV4-2, ZNF440, RPAP3, CCNDBP1, DLST, TMEM178A, GAK, SHISAL2B, ARHGDIA, TRIM22, ZMYM6, PNN, TOMM70, FDXACB1, ATP2C2, TIMM21, SPMIP2, QKI, TM2D2, ZNF469, G2E3, CDR2, CHP1,
RP9, LEPR, NFE2L1, TNFRSF14, SPSB1, ZNF662, RAB11FIP4, FBXO33, DPH2, ERI1, ARL13B, FARS2, IL18, TTC4, PLK3, TMEM33, NEGR1, SLC30A3, PDK2, GRPEL2, GINM1, GDF15, PRKAG1, SMARCD3, ZNF704,
FAM149B1, CPAMD8, EEF1E1, HP1BP3, CREB5, HARBI1, IRX5, POLR2B, VIP, CYTIP, MTMR9, TIMM23, WBP1, WDR70, CALB1, COPG2, PPIC, KDM3A, U2SURP, NPHS1, THADA, NUBP1, TOPORS, RAG1, FAR1,
MCC, SLC15A4, TRIM59, TNRC6C, MMD, PPT1, FIRRM, RPTOR, TUBGCP6, FPR1, IDH3A, TEX9, PHF11, SYT5, PACC1, PCNP, CLIC3, CKAP2, MRPL11, TMPRSS11F, CREBZF, CD300LF, TBX3, C16orf86, ATP5F1C,
NOB1, FRYL, GPBP1L1, FLVCR1, UBE2QL1, ADPGK, SIGMAR1, OR10H2, CCL4L1, SCG5, TSFM, TMED6, NUDT4B, SCAND3, ZNF302, RIIAD1, IRF4, SLC25A46, ATP5IF1, SMG5, BRCA1, FOXO4, SRPX, NECTIN3, CILP2,
TFDP2, NT5C2, SH2D4A, UNC50, B3GALNT2, DIP2C, PARD6B, SVOPL, PTK6, VHL, PYURF, SURF4, TPPP2, CTSZ, CNST, ATP2B2, COL4A5, GBGT1, RASAL1, ECHDC3, TENT5B, TP53BP2, FUBP1, GRK1, KIAA0930,
ZNF343, SLC5A9, PRRC2C, TLR5, ABCE1, PERP, BUB1, RAB6C, SARAF, ORC3, KLHL32, ZC2HC1A, CDC27, PDE4D, ANO8, RDH13, OPRL1, CSDE1, THOC1, NABP2, HYCC1, RNF25, SCD5, MARCHF7, HNRNPA0,
PAPLN, C2orf92, CORO2A, ATP5F1A, BLOC1S6, OS9, GPATCH2, SEC63, GNPAT, OFD1, SLCO1A2, FLII, SPAG5, SNRPA1, CSMD2, ACADSB, SAMD4B, DDX18, FOXO3, SLF2, YTHDC2, TMEM212, GALNT1, MARK4, TRIM60,
ARFIP2, STRIP2, RIOX1, MRPL9, CHI3L2, RPL19, STPG2, KLHL26, CCSER2, EPRS1, HTD2, FNDC3A, SH3BP5L, ZNF324B, RBM42, CXorf58, KTN1, ARHGAP10, FBXO9, TSLIG3C, WDR36, BPGM, NRDE2, LMO7, PPP1R13B,
DDX11, GP6, CD4, CRLF1, CEP55, SERTAD2, DDX21, DHRS13, FCRLA, TRAM1, SNX27, UBL3, NR4A2, DSP, GUCY1A1, CENPP, PPARGC1A, TRABD, RGL2, DDX60L, NDEL1, MEGF8, PUS3, CLPX, AAMP,
THRA, GLMN, MATN3, RANBP2, CMTM8, GABPB2, SPON2, PPP1CC, SNX15, AK7, WARS2, TMEM131, TRIM47, SPIRE1, TLE6, MITD1, TREM1, SH2D3A, TMT1B, PLEKHJ1, EAPP, ORC5, CCL18, MPZL2, EDC3,
SLFN11, SPCS1, GPR18, RNF213, FXYD5, TIGD1, DHX16, ZNF827, CTDP1, PSTK, MR1, IGLV3-19, NKX6-1, DAPK2, RAPGEF1, VPS28, PTP4A1, LGALS1, GPATCH3, PPP3CB, TRIM15, DHX38, SOD1, SLC35E2A, ZNF777,
SDHB, PARK7, KBTBD8, ADCY7, TMEM79, PGM1, TMEM80, HNRNPU, GCLM, FBXL2, TANK, EIF3G, CELSR2, AVIL, MYO18A, VWA3B, LEKR1, ZNF654, ERGIC1, CFAP206, CFAP161, SH3BGR, KCTD15, RBP7, TG,
MFHAS1, HIGD1B, ST3GAL5, CYB561A3, SNAPC5, FCF1, TXNL4A, ADPRM, DNAJC18, MRPL4, YIPF2, VARS1, IMMT, CLK3, TRIM4, MAGIX, MPLKIP, TK2, EDIL3, TRIP12, LENG8, ASB13, KHDC1, SH3TC1, FRS2,
FBF1, INCA1, LAPTM4B, RPS2, SIDT1, PRKCG, ZNF227, VPS52, SEPTIN4, PACSIN2, AIM2, CNKSR1, DNPEP, NDRG2, TCF7L2, ASIC3, SLC25A45, GSK3B, ETV1, FAM120AOS, ALDH1L2, IL20RA, SKA3, DDX55, ITGB1,
HSPA1B, CLPTM1, ANGEL2, DMWD, ENKD1, PKD2L2, PSMG1, MAP1B, TSPYL2, CFAP36, BDH2, PNRC1, VPS4B, LAIR1, RYK, ADD1, SPATA1, MTIF3, SPEF2, DERL2, MAPKBP1, ZC3HAV1, CCNP, MTF2, METTL15,
GPA33, PHC2, NOSTRIN, EXOC3, C7orf25, C12orf56, PHYKPL, JCAD, BAX, SKIC3, CZIB, TMIGD2, PHLDA3, RSPH14, PXYLP1, TMA7, FBXL18, RAPGEFL1, ZNF552, OXTR, HPS4, TAP1, CCL3, FBXO3, MMP16,
IGFL4, LYNX1, DENND5B, ADNP, OVOL3, SOCS3, FABP5, PEDS1-UBE2V1, KLHL20, C22orf39, CENPA, LIPT1, FGFR3, CALR, MYH10, ULK4, SPOCK1, MAST2, HMGCL, C1orf54, HNRNPUL1, ZNF263, DCUN1D4, CPQ, MUC12,
GRB10, PCNX1, IGHV3-38, DPY19L1, MORF4L2, ZBTB21, TTC5, MTFR1L, ADGRD1, OTP, GTSF1, DPYSL4, DLEU7, RAPH1, CNOT12, GPR155, PSMB8, SLC44A2, IST1, EIF5A, CCDC171, CCDC93, FRMD4B, ALPK1, LEPROT,
DHX9, SEMA4D, ZDHHC18, PPP6R2, CASKIN2, SRD5A1, RPS19BP1, MTTP, NSG2, ARHGDIG, LRP1, GABRA6, USP35, TRPV4, TANC1, SNX8, DNAJC28, CCDC87, CLEC12A, NRG4, TMEM235, RPP25L, DNAJC21, CHD1L, PCSK1,
ZNF786, RNF146, KLHL36, AFAP1L2, RFT1, TRMT44, ZNF708, TDRD9, HAGHL, NGDN, NELFB, VPS37D, ANXA4, MCM9, PHC3, PANX1, NUS1, CHST2, CSNK1D, SCRN2, CANT1, EPAS1, EHBP1L1, SLC43A1, TRMT11,
SLC12A9, DDIT4, VRK2, TM6SF1, GPHN, NPY1R, TJP2, WTAP, KEL, GIPC1, ACLY, SPATA13, MFAP4, IL15RA, PURA, POLR3B, MAPK8IP1, F2RL3, CIMIP2C, MKNK2, TXNRD2, PRKACA, GARIN2, LPIN3, ARPC4-TTLL3,
PPM1N, ATF1, STC2, NFASC, ADGRL2, HMG20B, VCP, TTC39B, CDC45, GRM8, CMC1, SPIRE2, TFCP2L1, ZNF543, TBC1D9, MEAK7, G6PC3, TMEM156, CAMSAP2, PDSS2, ZNF532, WDR5, ACTR6, EIF2B4, RARB,
FAM13A, TGFBR3, TRBC2, OTUD3, KIAA1586, GTF2F1, PLEKHA4, MSANTD4, TNPO3, FGF9, UBE2D4, CRCP, WIPF3, GCFC2, THSD7B, PSORS1C1, MAP3K6, IGLV1-44, DHTKD1, THSD1, TTPAL, COQ3, BNIP1, ADCY8, RDH12,
KDM5A, CDC42SE1, SCN1A, STAT5B, VWA5A, FAM20B, LAMTOR3, NUDT4, PIK3R1, GADL1, AP2A2, MAP2K6, ANGPTL4, CAP1, FAM241A, MEF2C, POU2F2, KIF1B, PHYH, FICD, SLC38A2, CENPK, TIMELESS, CARD16, ST13,
M1AP, SYF2, SMCR8, CREBBP, PI16, ZNF222, SIK3, VAMP8, ABCA2, EMILIN2, CNTLN, CAPN8, DOCK10, PHACTR2, BRAP, CRIP2, RNF24, GALNT8, PRELID3A, ZNF451, ZDHHC1, NPAS4, HDHD5, HSPA4, CLCN5,
MCTP1, TRMT61B, ARL2BP, SLAIN2, PPID, EGR1, ASCC2, ERCC1, BCL11A, CFAP68, KLHL25, DIRAS2, ADCY5, ATP8B4, NDUFA5, GLIS3, NBDY, TBCK, FDXR, ISG20L2, STAT2, ZNF865, GOLGA3, RETSAT, CPNE1,
RBM47, TRIM23, HERC4, ZNF606, UCHL5, PML, METTL25, VPS51, PFDN4, UNC79, GRAMD2B, WIPF1, SWT1, SLIRP, SF3B1, KDM2B, CLIP2, AURKC, RER1, RWDD3, ITGA5, LASP1, ATG16L1, CRMP1, KIAA1191,
ZMYND10, APH1B, KCTD5, MTHFD2, ATG12, SEMA4F, PLEKHG2, ZGRF1, FAM193B, PPIL3, NARF, EPB41L4A, PLGRKT, ZDHHC4, MAP6D1, HAVCR2, ZFP62, GARRE1, LAMB1, ARHGEF38, EEIG2, ERAL1, ATF2, STK40, MTNAP1,
OSGIN1, TYW3, ARMC2, TUBB8, RGS6, ACOT8, EIF1, APLF, TNIP1, SPOCD1, SPRY4, ZNF629, GLA, UTP6, SOCS4, RNASE3, TMED9, CCDC149, DNAH2, SEMA3B, SACK1A, PEX39, APELA, DGCR2, PABPC5,
RNASE4, TPD52L1, EEF2, IRF9, IL12RB1, ESR2, PALMD, PRKCZ, YES1, DSE, POPDC3, ZNF560, DNAH11, IMMP2L, N4BP2L1, TGDS, DIPK1A, SMARCC2, CNKSR3, FBXO21, LYSMD1, ZNF652
